Organism: Homo sapiens
Source: Enrichr library TISSUES Curated 2025
Set type: genes or proteins expressed in a tissue or cell type
Resource: https://tissues.jensenlab.org/Search

Genes (56):
KRT33A, KRT35, KRT38, KRT39, KRT40, KRT71, KRT73, KRT74, KRT80, KRT81, KRT83, KRT84, KRTAP1-1, KRTAP1-3, KRTAP1-5, KRTAP10-1, KRTAP10-10, KRTAP10-11, KRTAP10-2, KRTAP10-3, KRTAP10-5, KRTAP10-7, KRTAP11-1, KRTAP12-1, KRTAP12-2,
KRTAP13-1, KRTAP17-1, KRTAP19-1, KRTAP2-2, KRTAP2-3, KRTAP24-1, KRTAP26-1, KRTAP3-1, KRTAP3-2, KRTAP3-3, KRTAP4-1, KRTAP4-11, KRTAP4-12, KRTAP4-2, KRTAP4-3, KRTAP4-4, KRTAP4-5, KRTAP4-6, KRTAP4-8, KRTAP4-9, KRTAP5-11, KRTAP5-2, KRTAP5-7, KRTAP7-1, KRTAP8-1,
KRTAP9-2, KRTAP9-3, KRTAP9-4, KRTAP9-8, KRTAP9-9, LOC100996750

Set: SCALP
